negative regulation of calcineurin-mediated signaling
Nakaseomyces glabratus CBS 138, Gene Ontology annotations

Any process that stops, prevents or reduces the frequency, rate or extent of calcineurin-mediated signaling.

Identifier: GO:0106057
Parent terms: is a negative regulation of calcium-mediated signaling; is a regulation of calcineurin-mediated signaling
Regulates: negatively regulates calcineurin-mediated signaling
Aspect: biological process
Evidence codes: IEA electronic annotation

Genes annotated directly (1):
- CAGL0F04741g: acts upstream of or within, IEA
